3'-phosphoadenosine 5'-phosphosulfate biosynthetic process
Bos taurus, Gene Ontology annotations

The chemical reactions and pathways resulting in the formation of 3'-phosphoadenosine 5'-phosphosulfate, a naturally occurring mixed anhydride. It is an intermediate in the formation of a variety of sulfo compounds in biological systems.

Identifier: GO:0050428
Synonyms: 3'-phosphoadenosine 5'-phosphosulfate anabolism; 3'-phosphoadenosine 5'-phosphosulfate biosynthesis; 3'-phosphoadenosine 5'-phosphosulfate formation; 3'-phosphoadenosine 5'-phosphosulfate synthesis; 3'-phosphoadenosine 5'-phosphosulphate biosynthesis; 3'-phosphoadenosine 5'-phosphosulphate biosynthetic process
Parent terms: is a purine ribonucleotide biosynthetic process; is a purine ribonucleoside bisphosphate biosynthetic process; is a sulfur compound biosynthetic process; is a 3'-phosphoadenosine 5'-phosphosulfate metabolic process
Aspect: biological process
Evidence codes: IEA electronic annotation

Genes annotated directly (2):
- PAPSS1 (3'-phosphoadenosine 5'-phosphosulfate synthase 1): involved in, IEA
- PAPSS2 (3'-phosphoadenosine 5'-phosphosulfate synthase 2): involved in, IEA
